neuropeptide-S nucleus
Mus musculus (genes given as human orthologs), Harmonizome dataset Allen Brain Atlas Adult Mouse Brain Tissue Gene Expression Profiles

Set type: tissue
Association: gene-tissue associations by differential expression of gene across tissues
Measurement: gene expression by in situ hybridization

High expression (631):
HSF5, GPALPP1, NLRC4, TGFBR2, CRIP3, MCEMP1, HK1, CGREF1, ACACA, EGFLAM, ISM1, BCHE, SNX30, FOXS1, CSTA, DNAH14, CPEB2, GARIN5A, USP39, GTF2E1, C14orf119, FNDC8, ASB1, GPC5, ISCA2,
DISP1, GREM2, SNX10, FLT3LG, LPCAT1, RPS27A, SLC23A3, ZNF628, SLC6A2, CCT7, MCRIP1, HCRTR1, RABEP1, SPX, GUCY2F, SELENOO, GALNT2, BCAM, TMEFF1, ADPRM, RP1, MIER1, RAC3, WIPI2, SAT2,
NT5C1A, MAST2, S100A9, TM2D3, GCC1, RAB34, SIRAL2, PPP2R2D, LRRC47, SMG7, CCDC158, SLC30A4, SPTSSA, GTF2A1L, JADE2, SMAD9, EPG5, IRX4, NUDT16L1, SETD4, WNT2, DCAF5, XDH, AFDN, DSG2,
DNAJC25, TMEM132C, CASP9, TRIM66, PFDN4, NOL7, UTS2R, PTPN11, GNPDA1, RPS17, MRPL9, FEM1B, VHL, PSME3, AARD, EVA1C, TMTC3, RRM2B, AIDA, PNKP, SLC35E3, RIPK2, LRRC46, BBS5, STON2,
RRP15, ADGRG7, UCHL3, IRX3, CCDC89, GOT1L1, ATRIP, SERAC1, DAND5, NPAS1, UGT1A6, PKD2L1, ZBTB4, ZNF180, FAM149A, DNAJC4, GABPA, CSGALNACT2, RNF217, SPATA24, RTP2, PALS2, DDX31, MGRN1, XTBD1,
ARHGEF15, DBH, SLC35G2, PPP6C, ITGA8, TTC38, S100A8, MAOA, PYGM, CYP2S1, MFSD11, RLIM, HMX1, YES1, TADA2B, RPS2, CFDP1, DDX3X, TMEM61, MID1, ABRA, AGR3, SNRPD3, EVX1, PHYKPL,
SYF2, CD180, SDHAF3, KCNE3, SARS1, SACK1D, CDA, FBXL19, SLC5A7, GAP43, TECR, MCM8, GRK4, MRPL35, PSD4, BEX1, PSME2, DHX9, SPSB1, PATJ, FBXO7, CTBP2, DECR2, GANAB, CYP4F2,
SDAD1, USP20, UAP1L1, XRRA1, KLHL38, TSKU, PRR9, NAE1, MAP3K2, KLF6, EMC10, RPL30, GALNTL5, TIMM17B, TC2N, CRLS1, FGFR1, RDH16, MAGEB5, PSIP1, GGNBP2, GIP, PI4KA, SEC23A, RBM3,
VEGFB, H2BW2, PCDHB1, ATE1, TYSND1, GLRA2, CCL28, SAXO4, LIN28B, CCT4, TM9SF2, PRMT2, MRGPRG, SPATA32, RBM11, CAPN15, IFNLR1, SCN7A, NUS1, RAB5C, METTL9, TUBGCP4, CCDC97, NEIL1, PCDHGB1,
EFCAB11, MAFK, PMVK, RGS17, ERO1A, DDX11, VAMP4, ZNF276, INTS12, C6orf118, LRRC43, LRRC24, HACD1, DUSP23, HPRT1, MAP2K4, GTPBP4, MAGEB18, UQCRFS1, MAP3K19, CKAP4, DGAT1, UCP3, CHRAC1, RASA1,
ATG2B, TPH2, ITFG2, RNF166, CRX, ZNF622, GATAD1, CCDC138, UCK1, PCM1, TOR2A, GLB1, IRX2, MICALL2, TMEM8B, ZFHX4, GPT2, EBF3, ELAPOR2, SUPT16H, CLPP, SNRPD1, SPAG4, RNF111, SKIC3,
CAMP, TP53I13, FDFT1, KDM2A, HYPK, TTC1, MAP3K8, PYGB, PTGER3, CCDC78, PTDSS1, SCML4, GABPB1, FTH1, TMEM212, PRKAR2A, IL20RA, MASTL, PTBP2, MICB, CEBPG, ABAT, UBXN10, TYW3, RPL31,
TNFRSF10A, CA9, EEF1E1, TRIM7, EIF4E, USP29, LARP4, VAMP3, PRPF18, ARRB2, RMC1, INO80D, C10orf53, ZNF106, DAPK3, MAST1, HEXA, IL10RB, CPNE1, HYOU1, AMN1, PRODH2, SH3RF1, NDP, KRT6B,
IFNK, TMEM94, MRTFA, ZNF585A, TUBGCP3, CHAF1B, TAOK2, DNA2, IDH1, SLC10A4, DCAF6, NTN3, ZNF142, ASL, IHH, MAP9, LIG3, PI15, DHX35, MAGED2, ASAH1, CCNO, TMEM69, GOLGB1, OAT,
DENND3, MRM1, KRT4, LIN9, SNX32, IFT43, MISO1, TMED10, DIS3, TMEM87B, NUP98, RIT2, ZNF329, WDR35, FBXO41, STX17, GHDC, AURKA, RRAGB, NHS, ATP13A3, BICD1, CFAP100, CHCHD1, MSS51,
PLIN2, PTK6, USF1, SLC18A3, YTHDC2, RHOF, PANX1, CASTOR2, BOLA1, NSD2, DGKQ, NBR1, ALDH5A1, MINDY1, PRKRA, WDR64, KIF17, SCRT2, CHRNA5, CD80, TMEM116, SLC10A2, LAX1, NSDHL, OSTN,
CREBRF, DAXX, AKR1B1, SPAG6, TMX1, DPM2, RABGAP1, NODAL, BPNT1, USP34, UGT2B17, FAN1, RNF135, RBBP5, ITPR2, METTL27, PNN, MRPL17, HYAL2, DSE, PGRMC2, HPSE2, OR56A4, B3GNT5, JAG2,
PGM1, SPOCK2, SLC9A6, PYGO1, LRRC58, CAMK1, PIM2, ZEB1, ITPKC, CLK3, EMX2, IPO8, TEKT1, RGS6, GPI, MOB4, SLC67A2, SRI, IFTAP, ZNF689, ERICH1, DUSP10, RSAD2, C21orf91, TAF15,
TTC12, ZNF559-ZNF177, GYG1, ALDH1A3, FBRSL1, RXYLT1, ZNF275, CTTN, PRKAR1A, MGAT4B, IFT81, SHMT2, PTCHD1, GARNL3, RCAN3, CHEK1, PLCE1, COPS3, BRCA2, RPSA, RDH11, SAYSD1, URI1, NFATC3, ERP27,
WDR20, CPXM1, SPCS2, ONECUT2, CCT5, ADCY8, COCH, NAP1L3, SCIN, TMX2, SLC39A7, SAMD3, ZNF235, TAF1, CXCL2, CYB5B, CEACAM20, METTL16, PNMA8B, CARMIL3, TUBE1, ATXN10, ZNF667, CHCHD4, TONSL,
SHOC1, PANK4, DCUN1D5, ENPP4, KIAA0319, RBM12B, KLHL9, TGIF2LX, INTS4, SP8, BBS9, CYS1, DNAJA3, SEC24A, SRP72, MIA, SPATA18, AKAP14, SAFB, RPS8, NOVA1, COPZ2, LOC728392, TAS2R31, TMF1,
SNRPN, ZNF786, TNS1, TMEM243, THSD7B, DYNC2LI1, IGSF5, SNAP29, IRX1, MRPL24, TM9SF4, RASA2, TBC1D9B, ZNF35, XRN1, CHURC1, S100A13, VSIG10, USP18, ENKUR, SLC6A4, PRKG2, RPL8, CASKIN1, RPS12,
UBQLN2, FXR1, VCF1, SERPINF1, GAS2L1, SSB, CNTLN, CCR7, ATP8B1, SAMD15, METTL26, NOX3, BRCC3, PPFIBP2, TTC16, SPCS1, CAND2, ZNF827, FBXL2, DARS1, RPL35, AURKAIP1, EN1, SLC7A2, POLR3K,
PPY, CCT2, PHOX2A, MINAR2, MDM4, IFNA4, ORMDL2, DPEP3, SLC7A7, RPL23, ATP5MK, PPIL6, C1orf52, TAPT1, EYA2, MB, PGC, RHAG, HDGFL3, ETF1, CLTC, KYAT3, NDUFAF5, C20orf96, FOXP4,
CDK14, PSME3IP1, CUL4B, UBE2L3, PCDH11X, LY86, SRSF1, KRT82, PTOV1, DCTN4, SARAF, ZMYM2, MSR1, SERINC1, SPRY1, HADHB, OIP5, GMPPA, FSIP1, RPS18, DOP1B, PRORP, RP9, MORC3, PAX4,
GAS2L3, CEP128, SH3BGRL, MRPL50, CLINT1, PARN

Low expression (419):
MDFIC, MAB21L3, FEZF2, INF2, EEFSEC, RNASEH2B, CWC15, PRSS23, APOF, ABHD17C, UGT1A3, RIN2, HABP2, C1orf54, CCL2, MPZL2, CCDC77, DHRS11, KIF2C, AREG, CXCL13, CLCA1, GRAP2, ZSCAN20, NFYB,
LAP3, COL7A1, TMEM17, DUOXA1, NLRX1, COX10, LYG1, CPA1, DCTPP1, GKN1, C5AR1, HLF, FBP1, OTOA, DCXR, CD4, SUSD6, CXCL17, CRYZ, ICAM2, PARP14, FRZB, TNFRSF25, INPPL1, TAS2R46,
CCDC154, GDNF, IL34, SORT1, ITM2B, MRGPRX1, REEP4, CST9L, RETSAT, PRND, MYPN, SPMIP10, KRT8, SMG5, ATF7IP2, CCR9, CSNK2A1, MAP7, CCN2, VPS37C, VMA22, MATN4, BCDIN3D, KLF10, GIN1,
PAN3, EGFL6, METRNL, SIRT5, ZCCHC24, PARP3, ABCA4, RUSC1, AUP1, IL2RB, FEM1A, PXK, PDGFD, CEP290, PPP1R9B, ZC3H12B, HERC6, SOST, ALG9, SULT1B1, RBM39, CCR5, GPX6, GET3, TOR1B,
ISY1-RAB43, HGFAC, BET1L, PHF21A, SMIM8, ZNF613, NCSTN, VPS16, RETN, SCN11A, EAF2, INHBA, RLBP1, PRR5, NRG4, MBNL2, EXO5, KIF18A, DOCK4, SNED1, KNG1, PHKG1, LHX6, RPUSD1, FNDC7,
SERPINA10, CZIB, ATAD2, PDE6A, SH3BP1, C11orf24, FBXO46, CFAP52, LDLRAP1, OR51F2, SPATA2L, TDRD3, NXNL1, SLC25A30, FHL2, AP4M1, ARHGEF2, CCK, PLEKHG5, NPFFR2, IFT54, RASGRP4, CD96, MYBPC2, GET4,
RBM47, DNAJB11, ALPI, ECSIT, TXLNB, CINP, PLA2G15, ZNF426, SURF6, CNKSR1, HSD3B7, HAUS1, FBXO6, SH2D4B, STC1, CBX2, NOL3, DDIT4, SLCO4A1, MRPS18C, TAP1, MELTF, TLR6, DLX1, ADGRF4,
GTF2E2, SLC35D3, STK4, MBL2, CYP3A5, PIPOX, EXTL3, TMEM202, PTER, PLA2G10, MPG, BCL7C, FAHD1, SCFD2, ST8SIA2, C2, NR4A1, ZNF148, HOXA5, SERTAD3, GPR152, SYCN, BTBD2, TMEM181, MINDY3,
PPFIA3, TIAM2, PDZK1, PHTF1, FUCA2, ACE2, OXGR1, NUMB, LECT2, UGT2A3, MEAF6, SEC14L3, MICAL1, ZMAT5, GDF6, SSH2, FGFR1OP2, ZNF408, LUM, LPAR2, UBE2W, STPG3, DDAH2, RIBC1, SLC25A12,
ZNF623, MRPL4, SASH1, ABCF1, SP6, FGD2, RTN4RL1, DERL2, MTERF4, CATSPERD, CDK19, ZNF32, COA8, ITPRIPL1, FYB2, TIMM10B, FOXH1, FCMR, DNAAF5, APPBP2, ELOVL3, CENPT, NPBWR1, MED7, HHIPL2,
GTF3C5, LRP4, USP1, RPS6KB2, GUCA1B, CDC42EP1, RCN3, GFPT2, DOK3, LCA5L, TEKT5, HOXC12, OPRD1, FABP6, ZBTB33, CD86, CHST4, NMD3, CRTC2, OLFML3, ETFBKMT, NMI, EEPD1, VILL, SLC9A1,
SELE, YIPF7, RUSC2, SNX3, OR2C1, MEDAG, TXK, ADI1, PRKD3, WDR45B, IL31RA, RASL10A, STKLD1, NEURL3, IFRD2, COL4A4, C6orf15, DLX2, DPPA4, ZNF267, MMP23B, AOX1, NFASC, PABPC4L, GTSF1L,
TRIR, SDS, PI4K2B, NOL11, RAB3A, USP16, NAA60, RAD54B, HYCC2, SPIB, MRPL12, OSBPL6, LRRC57, SLC44A3, UQCC6, POMK, CLBA1, PRCC, ZDHHC13, PDC, RGS16, TMA16, MTREX, TENM4, ATP6V1B1,
OCIAD2, MGAT1, POU4F3, HEG1, SYNJ2, ICOS, DENND4A, GPT, DSC1, WIPF1, INTS7, SECTM1, NOP16, ZNF22, METAP2, HSD17B13, FRAT2, TRIB2, TXNDC2, PRKCZ, RORB, FANCE, FAM171A2, TMC7, WDR76,
HSD3B1, OR11L1, PPP1R7, PIK3R1, CUL4A, IQCE, HAUS7, SULT2B1, BLVRB, ACOT12, GLP2R, IDNK, NHLRC3, ZNF296, OR8H1, ATG9A, ERBB2, MROH6, LACTB, MBNL3, POU4F2, HNF4A, ERF, HIP1, NPL,
APOA4, TAGLN2, OR13G1, F10, EPN2, DAB2IP, SH3BP5L, TMEM144, CRTC1, INO80, PARVG, PTDSS2, ATP6V1D, SFXN2, ECT2, TNXB, MGME1, TMEM121B, KDM3B, UCP2, HIVEP2, CCDC157, DPH6, FIZ1, FBXO47,
CLDN18, CSAD, BAMBI, ARHGEF25, TENT5D, ATP5PD, TAS1R1, PTGES3L, TCAP, CYP24A1, EMG1, SPMIP3, MRI1, DNASE2B, ITGB7, MAP3K14, RGR, PRX, CTC1
